Organism: Candida parapsilosis CDC317
Source: Gene Ontology annotations
Aspect: molecular function
Evidence codes: ISM sequence model

Genes annotated directly (2):
- tS(AGA)1: enables, ISM PMID:9023104
- tS(AGA)2: enables, ISM PMID:9023104

GO term: UCU codon-amino acid adaptor activity
A triplet codon-amino acid adaptor activity that recognizes a UCU codon.
Identifier: GO:0033405
Synonyms: TCT codon-amino acid adaptor activity
Parent terms: is a triplet codon-amino acid adaptor activity
